Transcription factor: ZNF205 (zinc finger protein 205)
Species: Homo sapiens
Database: ChEA3 tissue library, osteoblast
Content: genes co-expressed with the factor in samples of this tissue

Co-expressed genes (300):
EEF1D, TRAPPC5, BCAS4, RPS2, MZT2B, FAAP20, WDR74, GFER, RPUSD4, MZT2A, NDUFS7, UBXN1, TSSC4, ZNF511, ECI1, TAF8, ARL6IP4, AURKAIP1, UBALD2, SCAND1, MRPS5, RPL13A, RPLP1, MRPL41, ZNF428,
NFKBIL1, PGP, SAC3D1, RINL, GRAP2, MRPS26, RPS28, EIF3G, RPS19, NDRG2, GAMT, MACROD1, RND2, RPS15, RPLP2, TUBD1, NDUFA11, MIIP, RPL12, SLC68A1, GPS2, MYL6B, UQCC3, ISY1, RRP8,
ASRGL1, CEACAM1, CYBA, RPL18A, COX6B2, RPS20, RPL15, MRPL23, NSG1, ZMAT5, MRPS24, TMEM40, RPUSD3, PDCD6IPP2, TPGS1, PSMB10, CCL5, GEMIN6, FDXR, PIN1, ETFB, GPX1, RPS9, STARD10, MYO1F,
RPL27A, LYRM4, CCDC51, DGCR6L, DOHH, C19orf25, CENPB, H2AC25, TSLIG3C, ORC6, PSMD4, PSMG4, NFKBIB, BAD, WDR83, SIVA1, NT5C, COX5B, ATP5F1D, MPST, BAG1, POLR2J4, CIAO2A, RPL38, RPL29,
SSNA1, PNKD, ZNF707, NME6, RPS29, RPS21, TSR3, THAP7, SCNM1, SLX9, TIPE1, HSCB, BORCS8, FMC1, MRPL57, C22orf39, NDUFS8, NUBP2, RGS14, BDH1, EMC9, SNRPC, RPL21, NTHL1, KIAA1958,
ELOB, STRA13, GFOD2, H2BC26, SCLY, APOC1, MMACHC, FAU, RPL37A, WDR83OS, BCL7C, SAP18, SNF8, ZNF581, PSMD9, CENPM, NT5C3B, USE1, AC012314.1, AC012314.2, AC012314.3, AC012314.4, AC012314.5, AC012314.6, TCEAL2,
HRAS, COPE, ISG20, NDUFB11, PAIP2B, DCXR, BBLN, NDUFAF3, SWSAP1, C19orf48P, CRYBB2P1, RPL32, TMEM160, RPL36, MICOS13, RPS11, POLR3G, C12orf57, TSR2, ZNF157, TMEM18, PCLAF, PHF19, ALKBH7, TIMM29,
NDUFA3, CDKN2A, UQCC2, GSTP1, RPL34, MIF, COX8A, MRPS12, DRC12, METTL26, PHPT1, C10orf67, ANAPC11, PSMC3IP, CENPV, MOB2, MRPL48, AC007040.11, RPL30, MRPL16, PTTG1, PHF5A, POLR2H, AIP, CCDC88B,
RPS19BP1, COMMD4, MCRIP2, MRPL14, SNRPD2, IFI27, NDUFB1, RGS10, ZNF576, H2AJ, RP11-465B22.3, HINT2, CATIP, COX4I1, BOD1, CIAO2B, MAP3K15, ASPHD1, POLR2F, RPS15A, DNAAF1, TCF23, NET1, TIMM13, RPL36A,
FBL, MRPS11, RPS18, SPC25, ISG15, PHYHD1, ROMO1, GUCY2EP, CYTH4, RP11-362F19.2, PDE6G, RAB26, NDUFS6, FXYD2, STK16, GPR82, CA11, PSMB3, HIRIP3, APOBEC3G, RHBG, ACOT8, CIMIP5, CH17-472G23.2, EXOSC3,
TRMT112, CISD3, GABRG3, POP7, RP11-58E21.1, LIPE, RPL17, NSUN5, COA4, DEFA1, MYOZ3, UBE2S, RPL41, ELP5, WDR43, AC010970.2, C1orf115, TMA7, NUDT14, ZNF768, XTBD1, SPRYD4, DNPH1, RPL37, RASSF7,
USHBP1, POLR2I, P2RX5-TAX1BP3, SPIB, PRSS27, NDUFB7, CTB-159G17.3, HIGD2A, OXLD1, TMEM54, EMC3-AS1, SLC71A3P, CCNB1IP1, MVB12A, NAA38, PAM16, OLA1P2, SEPTIN1, SLC16A10, TAF7L, CARD19, MAS1, PAFAH1B3, RPS17, H2BC11
